# PMC10243915-uxad037 Suppl Supplementary Table s1a.pdf-109-IPF1 PDX1

Organism: Homo sapiens
Source: Enrichr library Rummagene transcription factors
Set type: gene sets mined from supplementary tables of open-access papers
Resource: https://rummagene.com/

Genes (44):
- ACAP1 (ArfGAP with coiled-coil, ankyrin repeat and PH domains 1)
- ACSL4 (acyl-CoA synthetase long chain family member 4)
- ADA (adenosine deaminase)
- AP1G2 (adaptor related protein complex 1 subunit gamma 2)
- ARAP3 (ArfGAP with RhoGAP domain, ankyrin repeat and PH domain 3)
- CA4 (carbonic anhydrase 4)
- CYTH2 (cytohesin 2)
- DNAJC28 (DnaJ heat shock protein family (Hsp40) member C28)
- EAPP (E2F associated phosphoprotein)
- EIF4A3 (eukaryotic translation initiation factor 4A3)
- EPOP (elongin BC and polycomb repressive complex 2 associated protein)
- FITM1 (fat storage inducing transmembrane protein 1)
- FN3KRP (fructosamine 3 kinase related protein)
- GLRX3 (glutaredoxin 3)
- JRK (Jrk helix-turn-helix protein)
- KIR2DL1 (killer cell immunoglobulin like receptor, two Ig domains and long cytoplasmic tail 1)
- KIR2DL2 (killer cell immunoglobulin like receptor, two Ig domains and long cytoplasmic tail 2)
- KIR2DL3 (killer cell immunoglobulin like receptor, two Ig domains and long cytoplasmic tail 3)
- KIR2DL4 (killer cell immunoglobulin like receptor, two Ig domains and long cytoplasmic tail 4)
- KIR2DL5A (killer cell immunoglobulin like receptor, two Ig domains and long cytoplasmic tail 5A)
- KIR2DL5B (killer cell immunoglobulin like receptor, two Ig domains and long cytoplasmic tail 5B)
- KIR2DP1 (killer cell immunoglobulin like receptor, two Ig domains pseudogene 1)
- KIR2DS1 (killer cell immunoglobulin like receptor, two Ig domains and short cytoplasmic tail 1)
- KIR2DS2 (killer cell immunoglobulin like receptor, two Ig domains and short cytoplasmic tail 2)
- KIR2DS3 (killer cell immunoglobulin like receptor, two Ig domains and short cytoplasmic tail 3)
- KIR2DS4 (killer cell immunoglobulin like receptor, two Ig domains and short cytoplasmic tail 4 (gene/pseudogene))
- KIR2DS5 (killer cell immunoglobulin like receptor, two Ig domains and short cytoplasmic tail 5)
- KIR3DL1 (killer cell immunoglobulin like receptor, three Ig domains and long cytoplasmic tail 1)
- KIR3DL2 (killer cell immunoglobulin like receptor, three Ig domains and long cytoplasmic tail 2)
- KIR3DL3 (killer cell immunoglobulin like receptor, three Ig domains and long cytoplasmic tail 3)
- KIR3DP1 (killer cell immunoglobulin like receptor, three Ig domains pseudogene 1)
- KIR3DS1 (killer cell immunoglobulin like receptor, three Ig domains and short cytoplasmic tail 1)
- KMT5A (lysine methyltransferase 5A)
- LCT (lactase)
- LHFPL5 (LHFPL tetraspan subfamily member 5)
- PACRG (parkin coregulated)
- POLA1 (DNA polymerase alpha 1, catalytic subunit)
- RANBP2 (RAN binding protein 2)
- RPF2 (ribosome production factor 2 homolog)
- SAMD11 (sterile alpha motif domain containing 11)
- SPTLC2 (serine palmitoyltransferase long chain base subunit 2)
- TCFL5 (transcription factor like 5)
- VAMP3 (vesicle associated membrane protein 3)
- ZNF831 (zinc finger protein 831)

Study: PMC10243915
